Organism: Homo sapiens
Source: miEAA, NPInter mature

microRNAs (24):
hsa-miR-935, hsa-miR-502-3p, hsa-miR-26b-3p, hsa-miR-759, hsa-miR-26a-1-3p, hsa-miR-338-3p, hsa-miR-4326, hsa-miR-520a-3p, hsa-miR-493-3p, hsa-miR-29a-3p, hsa-miR-362-3p, hsa-miR-16-2-3p, hsa-miR-3180-3p, hsa-miR-1202, hsa-miR-511-5p, hsa-miR-491-3p, hsa-miR-1915-3p, hsa-miR-525-3p, hsa-miR-195-3p, hsa-miR-3192-5p, hsa-miR-412-3p, hsa-miR-26a-2-3p, hsa-miR-500b-5p, hsa-miR-630

microRNA set: ZNF197
